GO term: mitotic chromosome condensation
Species: Bos taurus
Database: Gene Ontology annotations
Description: The cell cycle process in which chromatin structure is compacted prior to and during mitosis in eukaryotic cells.
Identifier: GO:0007076
Parent terms: is a chromosome condensation; is a mitotic cell cycle process; part of mitotic sister chromatid segregation
Aspect: biological process
Evidence codes: IBA biological aspect of ancestor; IEA electronic annotation; ISS sequence or structural similarity

Genes annotated directly (7):
- AKAP8 (A-kinase anchoring protein 8): involved in, IBA
- NCAPD3 (non-SMC condensin II complex subunit D3): involved in, IEA; IBA
- NCAPG (non-SMC condensin I complex subunit G): involved in, IEA; IBA
- NCAPH2 (non-SMC condensin II complex subunit H2): involved in, ISS
- NUSAP1 (nucleolar and spindle associated protein 1): involved in, IBA
- SMC2 (structural maintenance of chromosomes 2): involved in, IBA; IEA
- SMC4 (structural maintenance of chromosomes 4): involved in, IBA; IEA

Genes annotated directly: involved in, IEA (5):
- NCAPH (non-SMC condensin I complex subunit H)
- NCAPG2 (non-SMC condensin II complex subunit G2)
- AKAP8L (A-kinase anchoring protein 8 like)
- NCAPD2 (non-SMC condensin I complex subunit D2)
- PHF13 (PHD finger protein 13)
